Organism: Homo sapiens
Source: Probes & Drugs

Targets (5):
- RAB9A (RAB9A, member RAS oncogene family): biochemical pActivity 5.6
- DHODH (dihydroorotate dehydrogenase (quinone)): biochemical pActivity 6.4
- SMN1 (survival of motor neuron 1, telomeric): biochemical pActivity 5.0
- MEN1 (menin 1): biochemical pActivity 4.5
- KMT2A (lysine methyltransferase 2A): biochemical pActivity 4.5

Compound: DHODH-IN-17
